Disease: Coronavirus infectious disease
Species: Rattus norvegicus
Database: Rat Genome Database disease ontology annotations
Description: A viral infectious disease that has material basis in Coronavirus.
Identifier: DOID:0080599
Synonyms: Coronavirus infection; Coronavirus Infections
Parent terms: is a Coronaviridae Infections
Child terms with annotated genes: COVID-19 (961); Middle East respiratory syndrome (19); multisystem inflammatory syndrome in children (14); long COVID (2); severe acute respiratory syndrome (88); Transmissible Gastroenteritis, of Swine (1)
Further genes annotated only to more specific terms: 1000
Evidence codes: IEP expression pattern; ISO sequence orthology; ISS sequence or structural similarity

Genes annotated directly (25):
- Ace (angiotensin I converting enzyme): ISO PMID:17108019
- Ace2 (angiotensin converting enzyme 2): ISO from CTD PMID:14647384
- Ccl2 (C-C motif chemokine ligand 2): ISO from CTD PMID:20484496
- Ccl3 (C-C motif chemokine ligand 3): ISO PMID:19906920
- Ccr5 (C-C motif chemokine receptor 5): ISO PMID:11543653; ISO PMID:19906920; ISS from MouseDO
- Cd209c (CD209c molecule): ISO PMID:20864747
- Cd209d (CD209d molecule): ISO PMID:20864747
- Ctsl (cathepsin L): ISO from CTD PMID:16081529
- Cxcl10 (C-X-C motif chemokine ligand 10): ISO PMID:19626487; ISO PMID:19906920
- Cxcl2 (C-X-C motif chemokine ligand 2): IEP PMID:17804032
- Cxcl3 (C-X-C motif chemokine ligand 3): IEP PMID:17804032
- Dpp4 (dipeptidylpeptidase 4): ISO from CTD PMID:30626688
- Ifnb1 (interferon beta 1): ISO from CTD PMID:24323636
- Ifng (interferon gamma): ISO PMID:19906920
- Il10 (interleukin 10): ISO PMID:28493345
- Il2 (interleukin 2): ISO PMID:19906920
- Il5 (interleukin 5): ISO PMID:19906920
- Il6 (interleukin 6): ISO PMID:19906920
- Mapk1 (mitogen activated protein kinase 1): ISO from CTD PMID:20484496
- Mapk3 (mitogen activated protein kinase 3): ISO from CTD PMID:20484496
- Mbl2 (mannose binding lectin 2): ISO PMID:15838797
- Pi4kb (phosphatidylinositol 4-kinase beta): ISO from CTD PMID:22253445
- Sftpd (surfactant protein D): IEP PMID:19741068
- Tmprss11d (transmembrane serine protease 11D): ISO from CTD PMID:24227843
- Tnf (tumor necrosis factor): ISO PMID:19906920

Genes annotated directly: ISS from MouseDO (8):
Myd88, Ccr2, Ticam2, Egfr, Muc4, Serpine1, Ccr1, Ppp1r14c
